NCAN (Homo sapiens): relations recorded in MSigDB transcription factor motif sets

NCAN has its expression controlled by JUN; LEF1; MEF2A; REST.